Gene set: Erythrocytosis
Species: Homo sapiens
Database: Harmonizome dataset DisGeNET Gene-Phenotype Associations
Link: https://www.disgenet.org/browser/0/1/0/C1527405
Set type: phenotype
Association: gene-phenotype associations curated from genetic association studies
Measurement: genetic association by data aggregation from genome-wide association and other genetic association studies

Genes (9):
EGLN3, EPOR, GH1, HBA1, HBA2, HBB, JAK2, SLC30A10, VHL
